cystinuria
Mus musculus, Rat Genome Database disease ontology annotations

An amino acid metabolic disorder that involves the formation of cystine stones in the kidneys, ureter, and bladder.

Identifier: DOID:9266
Synonyms: CSNU; CSNU1; CSNU3; cystinurias; SLC3A1-RELATED CONDITION
Parent terms: is a urolithiasis; is a ureteral disease; is a bladder disease; is a Renal Aminoacidurias; is a amino acid metabolic disorder
Child terms with annotated genes: hypotonia-cystinuria syndrome (4)
Evidence codes: IAGP association of genotype and phenotype; ISO sequence orthology

Genes annotated directly (3):
- Slc7a9 (solute carrier family 7 (cationic amino acid transporter, y+ system), member 9): IAGP from MouseDO; ISO from CTD; ISO from OMIM; 2 more
- Cenpf (centromere protein F): ISO from ClinVar PMID:25741868
- Slc3a1 (solute carrier family 3, member 1): IAGP from MouseDO; ISO from CTD; ISO from OMIM; 1 more | susceptibility, ISO PMID:8054986

Further genes annotated to more specific terms (3):
- Camkmt (calmodulin-lysine N-methyltransferase)
- Ppm1b (protein phosphatase 1B, magnesium dependent, beta isoform)
- Prepl (prolyl endopeptidase-like)
